Organism: Homo sapiens
Source: Harmonizome dataset PFOCR Pathway Figure Associations 2024
Set type: pathway
Association: protein-pathway associations extracted from figures in published literature
Measurement: association by literature curation

Genes (7):
AGRP, BDNF, GHR, LEPR, MC4R, NPY, POMC

Gene set: PMC1756898__F1
Unraveling the Genetics of Human Obesity (Pathway Figure Optical Character Recognition, )
Study: PMC1756898
Link: https://pfocr.wikipathways.org/figures/PMC1756898__F1.html
